response to cocaine
Bos taurus, Gene Ontology annotations

Any process that results in a change in state or activity of a cell or an organism (in terms of movement, secretion, enzyme production, gene expression, etc.) as a result of a cocaine stimulus. Cocaine is a crystalline alkaloid obtained from the leaves of the coca plant.

Identifier: GO:0042220
Parent terms: is a response to alkaloid; is a response to oxygen-containing compound
Child terms with annotated genes: behavioral response to cocaine (1); cellular response to cocaine (3)
Aspect: biological process
Evidence codes: IEA electronic annotation

Genes annotated directly (1):
- DRD3 (dopamine receptor D3): involved in, IEA

Further genes annotated to more specific terms (3):
- SLC1A1 (solute carrier family 1 member 1)
- SLC1A3 (solute carrier family 1 member 3)
- TGM2 (transglutaminase 2)
